HP_ABNORMALITY_OF_TUMOR_NECROSIS_FACTOR_SECRETION
Homo sapiens, MSigDB 2026.2.Hs, Human Phenotype Ontology

Abnormality of tumor necrosis factor secretion. An abnormality in the production or cellular release of tumor necrosis factor. []

Exact source: HP:0011118

Members (6):
PTPN6, MEFV, UNC13D, PRF1, STX11, STXBP2
